Apoptosis drivers, FerrDb: gene and evidence
Organism: Homo sapiens
Each line gives the evidence, then the gene.

GOBP: positive regulation of apoptotic process [CASP8 promotes Apoptosis; go] -> CASP8
GOBP: positive regulation of apoptotic process [ITGB1 promotes Apoptosis; go] -> ITGB1
GOBP: positive regulation of apoptotic process [TFAP2A promotes Apoptosis; go] -> TFAP2A
GOBP: positive regulation of apoptotic process [UTP11 promotes Apoptosis; go] -> UTP11
GOBP: positive regulation of apoptotic process [NLRP2B promotes Apoptosis; go] -> NLRP2B
GOBP: positive regulation of apoptotic process [PDCD2 promotes Apoptosis; go] -> PDCD2
GOBP: positive regulation of apoptotic process [CASP2 promotes Apoptosis; go] -> CASP2
GOBP: positive regulation of apoptotic process [CD160 promotes Apoptosis; go] -> CD160
GOBP: positive regulation of apoptotic process [DDX20 promotes Apoptosis; go] -> DDX20
GOBP: positive regulation of apoptotic process [SNCA promotes Apoptosis; go] -> SNCA
GOBP: positive regulation of apoptotic process [IL20RA promotes Apoptosis; go] -> IL20RA
GOBP: positive regulation of apoptotic process [TGFB3 promotes Apoptosis; go] -> TGFB3
GOBP: positive regulation of apoptotic process [CIDEB promotes Apoptosis; go] -> CIDEB
GOBP: positive regulation of apoptotic process [IL19 promotes Apoptosis; go] -> IL19
GOBP: positive regulation of apoptotic process [RBM5 promotes Apoptosis; go] -> RBM5
GOBP: positive regulation of apoptotic process [LILRB1 promotes Apoptosis; go] -> LILRB1
GOBP: positive regulation of apoptotic process [TNFSF12 promotes Apoptosis; go] -> TNFSF12
GOBP: positive regulation of apoptotic process [CASP3 promotes Apoptosis; go] -> CASP3
GOBP: positive regulation of apoptotic process [RNF183 promotes Apoptosis; go] -> RNF183
GOBP: positive regulation of apoptotic process [NFATC4 promotes Apoptosis; go] -> NFATC4
GOBP: positive regulation of apoptotic process [PXT1 promotes Apoptosis; go] -> PXT1
GOBP: positive regulation of apoptotic process [MAP2K6 promotes Apoptosis; go] -> MAP2K6
GOBP: positive regulation of apoptotic process [SIRT1 promotes Apoptosis; go] -> SIRT1
GOBP: positive regulation of apoptotic process [EEF1E1 promotes Apoptosis; go] -> EEF1E1
GOBP: positive regulation of apoptotic process [FLCN promotes Apoptosis; go] -> FLCN
